PD179287
Homo sapiens, Probes & Drugs

Targets (4):
- ADORA1 (adenosine A1 receptor): biochemical pActivity 5.04; cellular pActivity 4.61
- ADORA2A (adenosine A2a receptor): biochemical pActivity 5.0
- ADORA2B (adenosine A2b receptor): biochemical pActivity 5.0
- ADORA3 (adenosine A3 receptor): biochemical pActivity 4.79
